Anguilla rostrata: curated Gene Ontology annotations
Source: UniProt-GOA
Evidence codes: ISS sequence or structural similarity

L-lactate dehydrogenase (NAD+) activity (molecular function, GO:0004459)
- ldhb (L-lactate dehydrogenase B chain): enables, ISS

mitochondrial inner membrane (cellular component, GO:0005743)
- mt-cyb (Cytochrome b): located in, ISS
